Organism: Homo sapiens
Source: singleCellBase
Tissue: Embryonic stem cells

Markers, PMID 29437159 (1):
DRD4

Markers, PMID 29437159 (1):
TRH

Markers, PMID 29437159 (1):
CDH6

Markers, PMID 29437159 (1):
PAX6

Markers, PMID 29437159 (1):
SDK2

Markers, PMID 29437159 (1):
- JAM2 (junctional adhesion molecule 2)

Markers, PMID 29437159 (1):
- PVALB (parvalbumin)

Markers, PMID 29437159 (1):
TYW3

Markers, PMID 29437159 (1):
- SPP1 (secreted phosphoprotein 1)

Markers, PMID 30639214 (5):
NNAT, SOX2, EMX2, PTN, TLE4

Cell type: Glia cells, Embryonic stem cells
Subtypes: Radial glia cells subtypes 1; Radial glia cells subtypes 2; Radial glia cells subtypes 3; Radial glia cells subtypes 4; Radial glia cells subtypes 5; Radial glia cells subtypes 6; Radial glia cells subtypes 7; Radial glia cells subtypes 8; Radial glia cells subtypes 9; Radial glia cells
Papers: Single cell RNA sequencing of stem cell-derived retinal ganglion cells | Structurally Conserved Primate LncRNAs Are Transiently Expressed during Human Cortical Differentiation and Influence Cell-Type-Specific Genes
